Dectin-2 family
Homo sapiens, Harmonizome dataset Reactome Pathways 2024

Link: https://reactome.org/PathwayBrowser/#/R-HSA-5621480
Set type: pathway
Association: protein-pathway associations from curated pathways
Measurement: association by literature curation

Genes (30):
CLEC10A, CLEC4A, CLEC4C, CLEC4D, CLEC4E, CLEC6A, FCER1G, FYN, LOC124904439, LYN, MUC1, MUC12, MUC13, MUC15, MUC16, MUC17, MUC19, MUC2, MUC20, MUC21, MUC3A, MUC3B, MUC4, MUC5AC, MUC5B,
MUC6, MUC7, MUCL1, PLCG2, SYK
